# RIC3

Organism: Homo sapiens
Source: Enrichr library BioPlex 2017
Set type: proteins that physically interact with the named protein or belong to its complex
Resource: http://bioplex.hms.harvard.edu/

Genes (15):
SLC30A5 DNAJC11 USP22 NCAPD3 SLC30A6 ACTB TAPT1 ATP9A TMUB1 PHB1 RMND1 PHB2 LRBA NCAPH2 ERLIN2
